# positive regulation of RNA splicing (GO:0033120)

Organism: Drosophila melanogaster
Source: FlyEnrichr library GO Biological Process GeneRIF Predicted zscore
Set type: genes predicted for the term from their co-expression with genes already linked to it

Genes (51):
wde, Sirt1, jing, shg, enok, Dsor1, bowl, chm, Tollo, S, PlexA, DCP2, E(bx), Fs(2)Ket, PlexB, klar, PDZ-GEF, mirr, Ptp69D, fs(1)h, hop, Btk, dx, cno, slpr,
dlp, Set8, ssp2, CtBP, Brca2, Klp98A, mu2, Rok, Duox, Gug, skd, piwi, stx, mahe, lgs, chif, fz, AGO1, Ubr3, ed, da, g, Eph, jvl, N,
pzg
